# right ventricular cardiac muscle tissue morphogenesis

Organism: Macaca mulatta
Source: Gene Ontology annotations
Aspect: biological process
Evidence codes: IEA electronic annotation

The process in which the anatomical structures of the right cardiac ventricle muscle are generated and organized.

Genes annotated directly (2):
- NKX2-5 (NK2 homeobox 5): involved in, IEA
- ZFPM2 (zinc finger protein, FOG family member 2): involved in, IEA

Identifier: GO:0003221
Synonyms: right ventricle myocardium morphogenesis
Parent terms: is a ventricular cardiac muscle tissue morphogenesis; part of cardiac right ventricle morphogenesis
